Transcription factor: HES7 (hes family bHLH transcription factor 7)
Species: Homo sapiens
Database: ChEA3 tissue library, prostate
Content: genes co-expressed with the factor in samples of this tissue

Co-expressed genes (300):
RP11-249L21.4, RBMX, TRO, SCAND3, GOLGA6L17P, FCGR2A, CTC1, RP11-514O12.4, RP11-701H24.9, TMEM107, RABGGTB, CLIC4P1, NPM1P14, SERBP1P1, SNHG32, CSKMT, RP11-345J4.3, BLTP3A, ABHD13, PNLIP, FSD2, HINT3, CTD-3148I10.9, CPA1, UBAP2,
SHLD2P3, CCNL1, RPL7P9, PIGY, MAGED4, NOP58, WAS, UST, SETP5, TAF1D, ZNF853, C19orf48P, ZNF75A, NEK8, NOP56, RP4-575N6.2, ZNF736P8Y, MTND6P2, CH507-42P11.1, AC097533.1, RPL21P12, RP11-385M4.3, RSL24D1P1, EIF1AXP2, VSIG4,
KRT18P64, TUBBP2, RP11-1094M14.7, ZNF322P1, RHOQP2, IL6STP1, FTH1P21, SPDYE22P, PNRC2P1, PAICSP4, RP11-1217F2.9, RPL7AP14, RPL37P2, JKAMP, RP11-490H24.5, U91328.2, RP1-102E24.1, TPMTP1, KRT18P62, RP11-302B13.5, AC115617.2, KLF15, RETN, DUXA, AQP4,
NDUFS7, FTLP3, SLC25A52, CD300LF, MTND4LP30, RP11-1099M24.7, ABC13-47656900H15.1, RPL23A, SPON1, NOX4, RP11-20I23.3, AC037459.4, RP11-403B2.3, CELP, CDC5L, TASL, C10orf62, CTC-441N14.4, ERLN, TMC5, AL590762.11, AP5B1, PPP1R16B, LGALS2, ANKK1,
NPAS4, IGHEP2, CYP4F22, FCGBP, RP5-875O13.7, ZGPAT, ELL2P1, PRSS55, TBC1D27P, CDS2, ITGB1BP2, IGKV1D-42, RAD51L3-RFFL, SDR42E1P5, GNAQP1, TLR7, CDC42P2, AC020983.5, NMRK2, GDI2P1, RP1-99E18.2, ZNF807P, TENT5D, RP5-828K20.1, CD177P1,
HSPA8P18, XXBAC-B33L19.15, SLC51B, SPMAP2L, DKC1, RPL3P7, POM121L14P, AC010522.1, RPL6P27, MLC1, HLA-DOB, MRC1, C14orf132, RP11-157G21.2, RP11-524L6.2, KRT89P, HBZ, RP11-729L2.2, GNL3, RP11-305B6.1, CTF1, TCAF1P1, INTS6P1, PDGFRL, RP11-473P24.2,
RP11-638I8.1, GNGT2, CTRB2, RERG, CFAP73, YWHAZP3, IGBP1P4, RP11-570P14.1, RP11-1012A1.4, ZNRF2P1, EIF4A2, PMS2P4, RP11-231C18.3, FCER2, LILRB2, COX20P1, CELSR1, CCAR1, RP11-386M24.4, AC009065.1, CH17-125A10.1, RP4-814D15.1, CCDC134, ANAPC1P1, RPL12P17,
SACK1F, WBP1L, RP11-47F1.1, C11orf21, SALL4P7, C8orf44-SGK3, RIPK3, RP11-347C12.3, MED28P7, RWDD4P1, GNPTAB, AL049829.1, GDF7, RP11-927P21.7, DGCR8, ZNF99, PRSS2, AL358113.1, RPL13AP25, RP11-545A16.3, MTCO1P22, AC007875.2, ENPP7P12, FKBP1C, NPIPA5,
NACAD, GOLGA6L1, ARHGEF37, RP1-4G17.5, TMED10P1, GPR12, EXD1, FBXW2, RP11-438J1.1, PHKA1P1, RP1-317E23.6, CTD-2192J16.24, RFX1, PLD4, KCTD7, AC091493.1, KY, SALL3, MYADML, TMSB4XP4, RHBDL3, UBE4B, RLIMP2, PRRG2, SLC38A6,
SPPL2B, RPL14P1, NPM1P34, COX7C, RP11-340I6.6, ZAN, RPL21, TMEM255A, MYO1A, PKDREJ, RPS11P5, CYP2D7, ZNF710, POM121B, SLC5A10, ENO1P4, KCNT1, NID2, CHRNB4, AC006449.1, AC006449.2, RP11-302B13.1, EXTL3, CHMP4BP1, RP11-20I23.1,
CLDN9, AC007969.5, NOTO, AC009487.6, RBFOX1, RSPH4A, EEF1A1P14, DDX39B, RANBP1, PTPRJ, VDAC1P10, FEM1B, AL161905.1, MTMR8, CCR10, SIGLEC1, GATM, MTMR7, ZNF75BP, SCN4B, CALCA, ENSAP2, KLHL36, MGAT3, LAMA2,
RTEL1P1, KLHL2, AP000866.1, ZNF638, MIGA1, CASTOR2, MSANTD1, RECK, SPRR2E, ARMCX7P, PCDHGB6, CD300A, RP11-266I3.1, AC009302.2, CCL3L3, PHB1P19, PKD1P5, PPP1R42, SH3BGR, IL4I1, TEX101, AQP6, UBE2V1P2, HSD11B1, SETDB2
